Organism: Homo sapiens
Source: miEAA, NPInter mature

microRNAs (11):
- hsa-miR-1263
- hsa-miR-1299
- hsa-miR-217-5p
- hsa-miR-26a-5p
- hsa-miR-3115
- hsa-miR-3148
- hsa-miR-4282
- hsa-miR-448
- hsa-miR-483-3p
- hsa-miR-544b
- hsa-miR-93-3p

microRNA set: TLR4
